body fluid secretion
Homo sapiens, Harmonizome dataset GO Biological Process Annotations 2015

The controlled release of a fluid by a cell or tissue in an animal. (Gene Ontology, GO_0007589)

Link: http://amigo.geneontology.org/amigo/term/GO:0007589
Set type: biological process

Genes (70):
AGR2, ANXA2, APLN, APRT, AQP1, AQP5, ATP2B2, ATP7A, ATP7B, CAD, CAV1, CCND1, CDO1, CELSR2, CHRM1, CHRM3, CHUK, COPA, CREB1, CSN2, CSN3, DDR1, DHODH, EDN1, EIF2AK3,
ERBB4, FGF10, FOXB1, GHRHR, GPAT4, GUCA1B, GUCA2B, HIF1A, HK2, JHY, KCNN4, LACRT, MED1, NCOA1, NEURL1, NPPB, NPR1, NPR3, OXTR, PPAT, PRL, PRLR, SCT, SLC22A2, SLC22A4,
SLC29A1, SLC4A5, SLC6A3, STAT5A, STAT5B, STATH, TP73, TRPC1, TSC22D3, UCN, UMPS, UPRT, USF2, VAMP2, VAMP3, VAMP8, VDR, VEGFA, VIP, XDH
